Organism: Rattus norvegicus
Source: Alliance of Genome Resources disease annotations
Evidence codes: IEA electronic annotation

Associated genes (1):
- Orai1 (ORAI calcium release-activated calcium modulator 1): implicated via orthology, IEA based on ORAI1 (Hsa), Orai1 (Mmu)

Disease: tubular aggregate myopathy 2
A myopathy that is characterized by the presence of tubular aggregates in myofibrils and has material basis in heterozygous mutation in the ORAI1 gene on chromosome 12q24.
Identifier: DOID:0080686
Synonyms: TAM2
Parent terms: is a autosomal dominant disease; is a Tubular Aggregate Myopathies
